Organism: Macaca mulatta
Source: Gene Ontology annotations
Aspect: cellular component
Evidence codes: IEA electronic annotation

Genes annotated directly (3):
- TGFBR3 (transforming growth factor beta receptor 3): part of, IEA
- INHA (inhibin subunit alpha): part of, IEA
- ACVR2A (activin A receptor type 2A): part of, IEA

GO term: inhibin-betaglycan-ActRII complex
A protein complex that consists of inhibin, type III transforming growth factor beta receptor (also known as betaglycan), and the type II activin receptor ActRII. The complex is thought to negatively regulate the activity of activin B.
Identifier: GO:0034673
Parent terms: is a plasma membrane protein complex
